Relations of Homo sapiens OS9 in curated interaction databases, through Pathway Commons

OS9 interacts with ACP5 (BioGRID) [PMID 27432908]; ACVR1B (BioGRID) [PMID 21988832]; ADAMTS17 (BioGRID) [PMID 33961781]; ADAMTS4 (BioGRID) [PMID 33961781]; AGRN (IntAct/BioGRID) [PMID 28514442, 33961781]; AMFR (BioGRID) [PMID 26424800, 27387505]; ASGR2 (BioGRID) [PMID 21917589]; ASPM (IntAct/BioGRID) [PMID 28514442]; ATF6 (IntAct/BioGRID) [PMID 28514442, 33961781]; ATF6B (IntAct/BioGRID) [PMID 28514442, 33961781]; ATP1B4 (BioGRID) [PMID 33961781]; AUP1 (DIP/BioGRID) [PMID 18711132, 21857022]; B3GALNT2 (IntAct/BioGRID) [PMID 28514442, 33961781]; B3GNT2 (BioGRID) [PMID 33961781]; B3GNT3 (BioGRID) [PMID 33961781]; B4GALT3 (BioGRID) [PMID 33961781]; BMP1 (BioGRID) [PMID 33961781]; BMP8B (BioGRID) [PMID 33961781]; BRCA1 (BioGRID) [PMID 34591612]; BRICD5 (BioGRID) [PMID 33961781]; BSG (BioGRID) [PMID 23097496]; C1orf54 (BioGRID) [PMID 33961781]; CALR3 (BioGRID) [PMID 26186194, 31056421, 34079125]; CANX (BioGRID) [PMID 35271311]; CASR (BioGRID) [PMID 28419469].
OS9 interacts with CBLN4 (BioGRID) [PMID 33961781]; CCNJL (IntAct/BioGRID) [PMID 28514442]; CD48 (BioGRID) [PMID 33961781]; CDC6 (BioGRID) [PMID 33961781]; CERCAM (IntAct/BioGRID) [PMID 23097496, 28514442, 33961781]; CHST8 (BioGRID) [PMID 33961781]; CHSY3 (BioGRID) [PMID 33961781]; CLEC2B (BioGRID) [PMID 33961781]; CLN5 (BioGRID) [PMID 23464991]; CNTNAP3 (IntAct/BioGRID) [PMID 28514442, 33961781]; COCH (IntAct/BioGRID) [PMID 28514442, 33961781]; COL14A1 (IntAct/BioGRID) [PMID 28514442, 33961781]; COL18A1 (BioGRID) [PMID 33961781]; COL6A1 (IntAct/BioGRID) [PMID 28514442]; COLGALT1 (BioGRID) [PMID 23097496]; COLGALT2 (IntAct/BioGRID) [PMID 28514442]; CPNE6 (HPRD) [PMID 10403379]; CREB3 (IntAct/BioGRID) [PMID 20546900]; CTSB (BioGRID) [PMID 34709727]; CTSS (BioGRID) [PMID 34709727]; DCSTAMP (BioGRID) [PMID 18952287]; DEFB121 (IntAct/BioGRID) [PMID 28514442, 33961781]; DERL2 (BioGRID) [PMID 19084021, 23097496, 23867461]; DNAJB11 (BioGRID) [PMID 23097496]; DNAJC25 (BioGRID) [PMID 33957083].
OS9 interacts with DNASE1L1 (BioGRID) [PMID 33961781]; DPEP2 (IntAct/BioGRID) [PMID 26186194, 28514442, 33961781]; DYSF (IntAct/BioGRID) [PMID 23414517]; EDEM1 (BioGRID) [PMID 32423001, 33671632]; EDEM2 (IntAct/BioGRID) [PMID 28514442]; EDEM3 (IntAct/BioGRID) [PMID 28366632, 28514442]; EGFR (IntAct/BioGRID) [PMID 23956138, 34591642, 35384245]; EGLN1 (BIND/IntAct/BioGRID/HPRD) [PMID 15721254, 21559462]; EGLN3 (BIND/IntAct/BioGRID/HPRD) [PMID 15721254, 26972000]; EIF6 (HPRD) [PMID 16169070]; EMB (IntAct/BioGRID) [PMID 28514442, 33961781]; EMILIN2 (IntAct/BioGRID) [PMID 28514442, 33961781]; EOGT (BioGRID) [PMID 33961781]; EPHA4 (IntAct/BioGRID) [PMID 28514442, 33961781]; ERLEC1 (IntAct/BioGRID) [PMID 21118962, 22119785]; ERN1 (IntAct/DIP) [PMID 26551274]; ESR1 (IntAct/BioGRID) [PMID 31527615]; FAF2 (IntAct/DIP/BioGRID) [PMID 18711132, 22119785]; FAM8A1 (IntAct/BioGRID) [PMID 22119785]; FBXO15 (BioGRID) [PMID 26186194]; FBXO6 (BioGRID) [PMID 22268729, 32409323]; FMR1 (IntAct) [PMID 31413325]; FOXM1 (BioGRID) [PMID 21988832]; FOXRED2 (IntAct/DIP/BioGRID) [PMID 19706418, 23097496]; FRAS1 (IntAct/BioGRID) [PMID 28514442].
OS9 interacts with FUT8 (BioGRID) [PMID 33961781]; FUT9 (BioGRID) [PMID 26186194]; GABRA1 (BioGRID) [PMID 26945068]; GAL3ST2 (BioGRID) [PMID 33961781]; GALC (BioGRID) [PMID 33961781]; GALNT18 (IntAct/BioGRID) [PMID 28514442, 33961781]; GDAP1 (BioGRID) [PMID 33961781]; GDF11 (BioGRID) [PMID 33961781]; GGH (IntAct/BioGRID) [PMID 22119785, 26186194, 28514442]; GXYLT1 (BioGRID) [PMID 33961781]; GXYLT2 (BioGRID) [PMID 33961781]; HIF1A (BIND/IntAct/BioGRID/HPRD) [PMID 15721254, 21118962]; HLA-DRA (BioGRID) [PMID 33961781]; HNRNPL (BioGRID) [PMID 28611215]; HPSE (IntAct/BioGRID) [PMID 28514442, 33961781]; HSCB (IntAct/BioGRID) [PMID 28380382]; HSD11B1 (BioGRID) [PMID 33961781]; HSP90B1 (IntAct/BioGRID) [PMID 18264092, 21559462, 22119785, 23097496, 24899641, 26496610 and 1 more]; HSPA5 (BioGRID) [PMID 18264092, 18502753, 23097496]; HYOU1 (BioGRID) [PMID 23097496, 33961781]; IDS (BioGRID) [PMID 33961781]; IGF1R (IntAct/BioGRID) [PMID 35384245]; IL12RB1 (BioGRID) [PMID 33961781]; IL17RA (IntAct/BioGRID) [PMID 28514442]; IL22RA2 (BioGRID) [PMID 33961781].
OS9 interacts with IL5RA (BioGRID) [PMID 33961781]; INSR (IntAct/BioGRID) [PMID 35384245]; ISLR (BioGRID) [PMID 33961781]; ITGB3BP (IntAct) [PMID 16169070]; KLK5 (IntAct/BioGRID) [PMID 26186194, 28514442]; LAMA1 (IntAct/BioGRID) [PMID 28514442]; LAMA3 (BioGRID) [PMID 33961781]; LAMA5 (IntAct/BioGRID) [PMID 28514442, 33961781]; LAMB1 (IntAct/BioGRID) [PMID 28514442, 33961781]; LAMB2 (IntAct/BioGRID) [PMID 28514442]; LCN6 (BioGRID) [PMID 33961781]; LIFR (BioGRID) [PMID 33961781]; LINC00839 (BioGRID) [PMID 30631154]; LONP2 (IntAct/BioGRID) [PMID 22119785, 28514442, 33961781]; LOXL2 (IntAct/BioGRID) [PMID 28514442, 33961781]; LRP1B (BioGRID) [PMID 33961781]; LRRC59 (BioGRID) [PMID 34079125]; LYZL1 (BioGRID) [PMID 33961781]; LYZL2 (IntAct/BioGRID) [PMID 28514442, 33961781]; MEP1B (HPRD) [PMID 12093806]; MRPL12 (BioGRID) [PMID 33961781]; MYH9 (IntAct/BioGRID) [PMID 22119785]; MYO5A (IntAct/BioGRID) [PMID 28514442]; NAAA (IntAct/BioGRID) [PMID 26186194, 28514442, 33961781]; NCEH1 (BioGRID) [PMID 33961781].
OS9 interacts with NOS1 (BioGRID) [PMID 33961781]; NPTX1 (BioGRID) [PMID 33961781]; NPTX2 (BioGRID) [PMID 33961781]; NTN1 (BioGRID) [PMID 33961781]; NUDCD2 (BioGRID) [PMID 32665550]; NUP210 (BioGRID) [PMID 23097496]; NXPE3 (BioGRID) [PMID 33961781]; NXPH1 (BioGRID) [PMID 33961781]; NXPH3 (BioGRID) [PMID 33961781]; P2RY6 (IntAct/BioGRID) [PMID 30833792]; P3H3 (IntAct/BioGRID) [PMID 28514442, 33961781]; P3H4 (IntAct/BioGRID) [PMID 28514442]; PCOLCE2 (BioGRID) [PMID 33961781]; PDIA4 (BioGRID) [PMID 34079125]; PIGT (BioGRID) [PMID 33961781]; PLD3 (BioGRID) [PMID 35007762]; PLD4 (BioGRID) [PMID 35007762]; PLD6 (BioGRID) [PMID 35007762]; PLOD2 (BioGRID) [PMID 23097496]; PLPPR2 (BioGRID) [PMID 33961781]; PLTP (BioGRID) [PMID 33961781]; PLXNA1 (IntAct/BioGRID) [PMID 28514442, 33961781]; PLXNA2 (IntAct/BioGRID) [PMID 28514442, 33961781]; PODN (IntAct/BioGRID) [PMID 28514442]; POGLUT1 (BioGRID) [PMID 33961781].
OS9 interacts with PPIB (BioGRID) [PMID 23097496]; PRELP (BioGRID) [PMID 33961781]; PTCH1 (BioGRID) [PMID 33961781]; PTPRN (BioGRID) [PMID 27432908]; PTPRO (BioGRID) [PMID 27432908, 28675297]; RBX1 (BioGRID) [PMID 21988832]; RIGI (BioGRID) [PMID 32513696]; RLN1 (BioGRID) [PMID 33961781]; RPN1 (IntAct/BioGRID) [PMID 18264092, 18711132, 22119785]; RXYLT1 (IntAct/BioGRID) [PMID 28514442]; SAMHD1 (IntAct/BioGRID) [PMID 30833792]; SARAF (BioGRID) [PMID 18502753]; SEL1L (IntAct/DIP/BioGRID) [PMID 18264092, 18502753, 18711132, 19084021, 19346256, 21454652 and 9 more]; SELENON (IntAct/BioGRID) [PMID 28514442, 33961781]; SERPINA1 (BioGRID) [PMID 18264092, 19914915, 21172656, 24899641]; SERPINC1 (IntAct/BioGRID) [PMID 26186194, 28514442, 33961781]; SERPINH1 (IntAct/BioGRID) [PMID 22119785, 23097496]; SERPINI1 (BioGRID) [PMID 24795221]; SLAMF1 (IntAct/BioGRID) [PMID 28514442]; SLCO1A2 (BioGRID) [PMID 33961781]; SMAD2 (BIND/IntAct/BioGRID/HPRD) [PMID 15231748]; SMPD1 (BioGRID) [PMID 26186194, 33961781]; SNRPD2 (BioGRID) [PMID 21988832]; SORL1 (IntAct/BioGRID) [PMID 28514442, 33961781]; SPCS3 (BioGRID) [PMID 33961781].
OS9 interacts with SPRING1 (BioGRID) [PMID 33961781]; SREBF2 (IntAct/BioGRID) [PMID 20936779]; SULF1 (BioGRID) [PMID 33961781]; SULF2 (IntAct/BioGRID) [PMID 28514442, 33961781]; SYVN1 (IntAct/BioGRID) [PMID 18264092, 19084021, 21454652, 22119785, 23097496, 26424800 and 3 more]; TAFAZZIN (BioGRID) [PMID 33961781]; TCTN1 (IntAct/BioGRID) [PMID 26638075]; TENM3 (BioGRID) [PMID 33961781]; TLL2 (BioGRID) [PMID 33961781]; TMEM106B (BioGRID) [PMID 33545068]; TMEM131 (IntAct/BioGRID) [PMID 28514442, 33961781]; TMEM201 (BioGRID) [PMID 33961781]; TMTC4 (IntAct/BioGRID) [PMID 28514442, 33961781]; TRIM67 (BioGRID) [PMID 36215168]; TRPV1 (BioGRID/HPRD) [PMID 17932042]; TRPV4 (BioGRID/HPRD) [PMID 17932042]; TSHR (BioGRID) [PMID 33961781]; TTC17 (IntAct/BioGRID) [PMID 28514442, 33961781]; TUBB7P (BioGRID) [PMID 33961781]; TXNDC11 (IntAct/BioGRID) [PMID 28514442]; TXNDC16 (IntAct/BioGRID) [PMID 28514442, 33961781]; UBE2J1 (DIP/BioGRID) [PMID 18711132, 23097496]; UGGT2 (BioGRID) [PMID 23097496]; UGT1A10 (IntAct/BioGRID) [PMID 26186194, 28514442]; UNC93B1 (IntAct/BioGRID) [PMID 30833792].
OS9 interacts with USP1 (BioGRID) [PMID 36352191]; USP40 (BioGRID) [PMID 35605301]; VCP (BioGRID) [PMID 23097496, 29599191]; VKORC1 (BioGRID) [PMID 33961781]; VWA1 (BioGRID) [PMID 33961781]; WDR25 (BioGRID) [PMID 33961781]; WNT7A (BioGRID) [PMID 33961781]; XRCC1 (BioGRID) [PMID 33961781]; ZDHHC12 (BioGRID) [PMID 33961781]; ZNF512B (BIND/IntAct/BioGRID) [PMID 15231748]; ZNFX1 (IntAct/BioGRID) [PMID 28514442]; ZPBP2 (IntAct/BioGRID) [PMID 26186194, 28514442]; ZRANB1 (BioGRID) [PMID 35944360]; ZYG11B (IntAct/BioGRID) [PMID 28514442].
OS9 is in a complex with AUP1 (CORUM) [PMID 18711132, 28411238]; BSG (CORUM) [PMID 28411238]; DERL2 (CORUM) [PMID 28411238]; EGLN1 (CORUM) [PMID 15721254]; EGLN3 (CORUM) [PMID 15721254]; ERLEC1 (CORUM) [PMID 28411238]; ERLIN2 (CORUM) [PMID 28411238]; FAF2 (CORUM) [PMID 18711132, 28411238]; FAM8A1 (CORUM) [PMID 28411238]; HIF1A (CORUM) [PMID 15721254]; HSP90B1 (CORUM) [PMID 28411238]; HSPA5 (CORUM) [PMID 28411238]; SEL1L (CORUM) [PMID 18711132, 28411238]; SYVN1 (CORUM) [PMID 28411238]; UBE2J1 (CORUM) [PMID 18711132, 28411238].